Arid1a (AT-rich interaction domain 1A)
Mus musculus, RegNetwork

Targets (30):
Ywhaz Baz1b Smarcc1 Chd7 Smarcb1 Actl6b Esrrb Chaf1a Sin3a Smad1 Pou5f1 Smarcd3 Smarcd1 Smarcc2 Top2b Smarce1 Hdac1 Smarca4 E2f4 Hdac2 Sox2 Foxp3 Phf10 Sall4 Ubb
Actl6a Tfcp2l1 Smarcd2 E2f5 Smarca2
